microRNA set: cell body
Species: Mus musculus
Database: miEAA, miRPathDB GO Cellular component mature

microRNAs (3):
mmu-miR-27a-5p mmu-miR-653-5p mmu-miR-3074-1-3p
